Gene set: MP_ABNORMAL_INSPIRATORY_CAPACITY
Species: Mus musculus
Database: MSigDB 2026.2.Mm, Mammalian Phenotype Ontology
Description: anomaly in the maximal volume of air that can be inspired after the end of a normal expiration
Exact source: MP:0002311

Members (25):
- Ap4e1 (adaptor-related protein complex AP-4, epsilon 1)
- Apbb1ip (amyloid beta precursor protein binding family B member 1 interacting protein)
- Btbd7 (BTB domain containing 7)
- Clock (clock circadian regulator)
- Cngb3 (cyclic nucleotide gated channel beta 3)
- Dcaf8 (DDB1 and CUL4 associated factor 8)
- Ednra (endothelin receptor type A)
- Fam120c (family with sequence similarity 120, member C)
- Fnip1 (folliculin interacting protein 1)
- Gfi1b (growth factor independent 1B)
- Gnl2 (guanine nucleotide binding protein nucleolar 2)
- Hmgn5 (high-mobility group nucleosome binding domain 5)
- Hormad2 (HORMA domain containing 2)
- Hycc1 (hyccin PI4KA lipid kinase complex subunit 1)
- Itgb6 (integrin beta 6)
- Krtap8-1 (keratin associated protein 8-1)
- Ltbp3 (latent transforming growth factor beta binding protein 3)
- Mpp1 (membrane protein, palmitoylated)
- Pald1 (phosphatase domain containing, paladin 1)
- Pknox2 (Pbx/knotted 1 homeobox 2)
- Plppr5 (phospholipid phosphatase related 5)
- Prdm8 (PR domain containing 8)
- Trex1 (three prime repair exonuclease 1)
- Tyk2 (tyrosine kinase 2)
- Zim1 (zinc finger, imprinted 1)
